Set: photoreceptor cell fate determination (GO:0043703)
Species: Drosophila melanogaster
Database: FlyEnrichr library GO Biological Process GeneRIF
Set type: genes linked to the term through PubMed papers that mention both

Genes (19):
- Actbeta (Activin-beta)
- CycE (Cyclin E)
- dan (distal antenna)
- danr (distal antenna-related)
- Delta (delta)
- dpp (decapentaplegic)
- E(spl)m8-HLH (Enhancer of split m8, helix-loop-helix)
- Egfr (Epidermal growth factor receptor)
- gro (groucho)
- N (Notch)
- Nct (Nicastrin)
- osa (osa)
- peb (pebbled)
- Ras85D (Ras oncogene at 85D)
- rho (rhomboid)
- rst (roughest)
- salm (spalt major)
- salr (spalt-related)
- ttk (tramtrack)
